Organism: Homo sapiens
Source: Probes & Drugs

Targets (13):
- ALDH1A1 (aldehyde dehydrogenase 1 family member A1): biochemical pActivity 4.4
- ALOX15 (arachidonate 15-lipoxygenase): biochemical pActivity 4.8
- FTL (ferritin light chain): biochemical pActivity 4.75
- HPGD (15-hydroxyprostaglandin dehydrogenase): biochemical pActivity 4.6
- HSD17B10 (hydroxysteroid 17-beta dehydrogenase 10): biochemical pActivity 4.6
- HTT (huntingtin): biochemical pActivity 4.6
- L3MBTL1 (L3MBTL histone methyl-lysine binding protein 1): biochemical pActivity 4.65
- NPC1 (NPC intracellular cholesterol transporter 1): biochemical pActivity 5.45
- NPSR1 (neuropeptide S receptor 1): biochemical pActivity 4.9
- POLB (DNA polymerase beta): biochemical pActivity 4.5
- RAB9A (RAB9A, member RAS oncogene family): biochemical pActivity 5.45
- RECQL (RecQ like helicase): biochemical pActivity 4.55
- TDP1 (tyrosyl-DNA phosphodiesterase 1): biochemical pActivity 4.55

Compound: WAY-655021
